Organism: Homo sapiens
Source: Gene Ontology annotations
Aspect: cellular component
Evidence codes: IBA biological aspect of ancestor; IEA electronic annotation; IPI physical interaction; NAS non-traceable author statement

Genes annotated directly (5):
- SNX1 (sorting nexin 1): part of, IPI with SNX2 PMID:11102511; NAS PMID:26220253; IPI PMID:37158588; IPI PMID:37322239; 2 more
- SNX6 (sorting nexin 6): part of, IPI PMID:24866125; NAS PMID:26220253; IEA
- SNX2 (sorting nexin 2): part of, IPI with SNX1 PMID:11102511; IPI PMID:24866125; NAS PMID:26220253; IBA; 1 more
- SNX5 (sorting nexin 5): part of, IPI PMID:24866125; NAS PMID:26220253; IPI PMID:37322239; IEA
- SNX32 (sorting nexin 32): part of, IPI PMID:24866125; IPI PMID:37158588; IEA

GO term: retromer, tubulation complex
The dimeric subcomplex of the retromer, believed to be peripherally associated with the membrane. This dimeric complex is responsible for remodeling endosomal membranes to form a tube-structure to which cargo molecules are selected for recycling. The budding yeast complex comprises Vps5p and Vps17p, and may contain multiple copies of a Vps5p/Vps17p dimer. The mammalian complex contains SNX1 or SNX2 dimerized with SNX5 or SNX6.
Identifier: GO:0030905
Synonyms: heterodimeric membrane-deforming retromer subcomplex; retromer complex, outer shell; SNX-BAR dimer
Parent terms: is a membrane protein complex; part of retromer complex
